# A549

Organism: Homo sapiens
Source: Harmonizome dataset Klijn et al., Nat. Biotechnol., 2015 Cell Line Gene Expression Profiles
Set type: cell line
Association: gene-cell line associations by differential expression of gene across cell lines
Measurement: gene expression by RNA-seq

Human lung carcinoma established from an explanted lung tumor which was removed from a 58-year-old Caucasian man in 1972; cells were described to induce tumors in athymic mice and to synthesize lecithin. (BRENDA Tissue and Enzyme Source Ontology, BTO_0000018)

High expression (549):
BCYRN1, RTN4RL2, B4GALT4, DMAC2, MAP3K14-AS1, PAQR5, SMYD5, ABCC2, SRC, MAP3K14, PDCD5, GEMIN4, NLN, MYO1E, CTDNEP1, DNM1, LOC90784, S100A3, SPR, LOC145694, TRAF2, UQCRFS1, HJURP, CSGALNACT1, METTL16,
GSK3A, PARPBP, GLA, TNFRSF1A, NUAK2, DOCK5, ZNF507, TRIM16, NRAV, TRIM47, PUS1, PNO1, THADA, MRPS12, PGD, FBXO17, AGFG1, AKR1C3, RPL13P5, PSMC4, GEMIN6, MPP3, RAB10, TP53I3, LOC100268168,
FA2H, G6PD, PWP1, WDR43, ABCG2, SNRNP70, IGFBP4, PFKFB3, CAPN12, FGD6, DIS3L, GPS2, SMAD3, TRIM16L, LOC100132272, POP4, LOC100506469, FLJ41757, SMOX, MTHFS, RRS1, POLR2L, CACNA1G, ACTG1, AOPEP,
NUP35, SLC3A2, PMM2, POLR2I, CA12, ST20-MTHFS, LOC100128653, NEDD4, TBCB, NOL10, LOC100507487, COQ8B, FLJ45513, FBXO22, FBXO22-AS1, TRNP1, WDR62, KIFC3, B9D2, NUMBL, DSTNP2, DHX37, NT5C, POLR1G, USB1, NUDT19,
CEP89, EID2, NFKBIB, SLC66A3, PFKP, SARS2, DDX55, ZNF574, SANBR, PON2, CMIP, TIMM22, PRPF31, SRXN1, ALDH3A2, TKT, CEACAM19, RNASEH1, PTGR1, TOMM40, TMEM147, PSMB6, SLFNL1, URI1, MRPL46,
GRWD1, PARD3, FTL, AQR, KIAA0753, DHX34, PDE4D, ABCC1, ATP2A2, ALDH3B1, C5, TIMCC, FAAP24, VRK2, TNFAIP2, GSR, ARRB2, SCO1, TAF1B, CDKL5, MED11, RNASEH1-DT, USP3, HSPBP1, PHKA1,
RPGRIP1L, DGKD, AATF, CENPO, SHKBP1, OVCA2, LGR4, PELP1, SYNE1, RPS27L, TTC27, ERF, CCDC97, EID3, SEC23IP, SIPA1L3, MPRIP, NUP85, TRIM6, CYB5D1, ADM5, RAD51L3-RFFL, TLCD1, DNAAF10, PIGF,
PFAS, MMP24, CHRNA5, TACO1, ROCK2, EIF3K, SLC25A43, TSR1, MID1, RFFL, TPRKB, DHX57, PCED1B, C19orf47, UNKL, KPNA2, MRPL19, PTRH2, LEO1, GLI1, DNAAF4, MED29, RXYLT1, WRAP53, DDX46,
ERCC1, KIF23, PSENEN, GJD3, ARHGAP26, BOLA3, DBF4B, DERL2, OSGIN1, TPM3P9, ANKS3, NPAS2, DUSP1, NRCAM, DDX51, PVR, MRM1, MRM3, PSME3, SLC7A5, ZSWIM7, TSKU, PAPPA, UCP3, AAGAB,
SNORD86, WDR73, LOC100130987, MAP2K4, BAX, UGDH, SNORD14A, GAPDHS, ACLY, ZWILCH, FLNB-AS1, GCLM, SIK1, LACTB, KCTD9, AKR1B1, GP1BA, KCTD15, GCLC, MAFK, CSRP1, POLDIP2, SLTM, IER5L, NCOA3,
WDR35, ATG16L1, TVP23B, RNF207, CCDC34, ULK1, CAPNS1, CLIP1, RBM14, LITATS1, USP40, HEXIM1, EFTUD2, VTN, NEIL3, PMCH, MYO1B, ELAC2, TNPO1, UBXN2A, DDX1, AAAS, CAMKK1, KNOP1, GNRH1,
SPSB2, SRR, EIF2B4, ZNF146, EGLN2, MIR1915HG, ZNF526, LAS1L, C1QBP, PPRC1, STAT4, PSMD11, DNAAF19, ACOT9, CWC25, PSMD8, SNORA10, ABCC3, TIMM50, TMEM91, PCBD1, AKT2, SNORD88C, P2RX5-TAX1BP3, DIABLO,
SLC22A5, TACC2, MIR3936HG, PKD1L2, RBFOX3, TRAPPC12, ERAL1, SNORD110, MRPL33, KATNBL1, CLU, TAX1BP3, TUBGCP5, ADGRG2, CENPBD2P, ARHGAP11A, DHX33, ZNF319, NOP2, TRAPPC1, MRPL58, CRK, EXOSC2, NFKB2, PDE8A,
TLE1, TMEM120B, HSPA12B, LIMD1-AS1, MORC4, PFN1, GEMIN7, TNFRSF10B, IFT81, IREB2, NDUFAF7, YWHAQ, STX8, HPD, NCOR1, TUBA1C, TMEM11, SOCS6, COPRS, ICE2, ANKRD40, PROSER3, NAA38, ATP6V1E2, SNX17,
YIF1B, PITPNA-AS1, ANKFY1, ITGAE, NETO2, ZNF579, TUBG1, RBM42, KMT2B, MYADM, CTSL, MAT2A, SNX5, DPH1, LMCD1, GLOD4, ZNF337, CLCF1, TMOD3, CDC25B, CFAP418, MTCL1, HMOX1, SNORD56, SNORD88B,
PTPRJ, NOC4L, NDUFAF8, UBE2G1, EHBP1, TNS3, DDX23, CNFN, UBA2, PSMD1, JAK1, HSPE1, PDLIM5, VEZT, HTATIP2, USP39, FAM161A, GTF3C2, CTPS1, DHX29, JAKMIP3, TANGO6, CUTC, TIPIN, FASTKD5,
DDX52, EPN2, SLC23A1, MYEOV, PSMA4, RBPMS, TXN, LIMD1, ESF1, ANTXR1, SMAD6, POLD4, SYT15, BST1, MYO15B, MTLN, PARP6, DOCK10, HERC4, NUP107, CCT4, SLC35B4, SYNM, OVOL3, SLC6A6,
VSIG10L, CCT7, TXNRD1, AVEN, SH2D4A, ANXA1, ITGAM, RPLP0, PAPLN, MKKS, SNHG17, KCTD1, CCAR1, ADPGK, FANCL, GEN1, MPHOSPH10, EMC6, TLR6, IFFO2, TJP1, TAF15, SNF8, PIGO, AURKB,
LASP1, MRPL35, PDCD2L, ASIC3, CHORDC1, TRIM6-TRIM34, TUBG2, RPAP3, PRAG1, MEIOC, RRAS, KIAA0319, FBL, RRP12, NOP58, HSPE1-MOB4, RAB4B-EGLN2, TIMM10, APOC1, TEX261, SNORD57, SNORD12B, BRCA1, SNORD17, RHOF,
GALNT10, ANKRD52, STXBP4, NQO1, RNF121, NOP10, MSANTD3, SLC7A11, CEBPZ, GTF2A2, KIRREL3, MTIF2, UTP14A, TBC1D8, MCU, RAD50, TRPV1, CHCHD4, PLCXD1, NSRP1, DNAJA1, UBALD1, CEP55, CBR1, CTNS,
HEATR6, ACP1, FN3KRP, TSEN2, COL7A1, NOP56, HACD3, RHBDF2, BLVRB, LOC145783, SOCS5, NUP88, MYBBP1A, PRDX3, NAA25, LRRC23, AVPI1, NCBP3, MRPS11, ATP5MC1, PROCR, BABAM2, MLKL, ST3GAL5, GPI,
ACTN4, KCMF1, SPPL2A, FZD2, PARN, PLCE1, FSTL3, IPO4, UIMC1, FGFR1, AHNAK2, GRAMD1A, LRRK1, KLB, MFF, SLC7A11-AS1, DLGAP1-AS1, JOSD2, GPATCH1, AKAP10, RPS6KB1, IKBIP, THUMPD3

Low expression (560):
ZNF554 SAMD10 ZNF833P ZNF888 ZNF763 PRMT6 TMEM167B RN7SK ZNF69 MPC1 LOC642441 LOC391322 BRME1 ZNF709 H1-4 GPR137C HK2 NFKBIL1 ZNF616 EVI5L CCNG2 ZSWIM3 ZNF490 MYO1G MIR635
ZNF20 ZNF320 USP20 ZNF440 LINC00663 TRIM69 YIPF2 GRK4 HECA PPP1R2 GTPBP1 ZNF441 ZFP69 ZNF700 SPATC1L ZNF625-ZNF20 SENP5 LOC100506207 H2BC8 ZSCAN12P1 STAP2 GPANK1 PCDHB10 KLHDC3 ZNF321P
EIF4EBP2 TEF ZNF442 TBL1XR1 FRY ZSCAN30 ACSBG2 RGL2 GNL1 ZC3H6 ZNF846 FHIP1A LOC100506606 TMEM86A ZNF83 CSF1R ATAD3B MBNL3 NDUFB5 SDCBP2 MYLK4 HCG25 ZNF816 LOC100507258 TESK2
MSL2 SLC25A42 WASH2P ZBTB22 TUBGCP4 ZNF468 LOC100506730 ELL SDAD1 S1PR2 CCNP GLCCI1 VPS11 COPG1 MED28 ZNF184 KLHL24 WASHC2A SSBP3 SIKE1 KDM4B TRIM62 FOXO3 PRDX2 UNC79
ACVR1C DLG1 TRIM72 STARD7-AS1 HDAC5 LRRC56 LOC730257 SATB1 ZNF439 PI4K2B ZNF836 PPM1K ZNF816-ZNF321P DLG1-AS1 YIPF3 VPS52 RANBP9 CA14 ZNF600 SEC22B ZNF808 CTNNBIP1 TMEM121B CYP27A1 LIMK2
PDE4DIP DNALI1 ELOA-AS1 CHIC2 TRIB2 LRRC17 FKBP8 SPG11 CPNE5 MMUT TUBA8 ZNF28 TXNDC16 COLGALT2 SENP2 PCDHB9 PIK3CA ZNF791 ZNF197 SMARCA4 ZNF561-AS1 ZNF451 H3C4 SNX16 ZNF844
SUSD6 DNAJC15 STPG3 PNCK RALA ZNF785 RAG1 HMGCL THYN1 BAHD1 TXNIP WDTC1 C21orf91-OT1 SH3BP2 APOLD1 MARK4 MCCC1 HYOU1 COPE SMC5-DT PEX26 ZNF117 KCNMB4 OSBPL2 PIK3R3
ACKR2 TRIM2 GRID2IP TTLL9 PPP1R2B PPARA C1orf54 SLC41A3 RNA28S5 LOC100128164 TBCC RPS6KA2 BAG6 HLA-J ARID5B APOBEC2 DYRK1A RNF168 CEPT1 PDK1 GUCD1 ACAP2 PARP8 SLC27A3 ZNF627
SELENOK ZNF506 SLC25A36 PKNOX1 MIR4639 SLC13A3 DNAJC19 TMEM200B KLC4 NDC80 DHX58 CDKN1C ETV7 ATP11B RFXANK CIMAP2 THBS4 LINC03124 NDUFA13 ZNF493 NEURL2 MRPL42P5 NUDT3 SH2D3C MACO1
FAM184A ATP1A1 ZNF564 SKP1P2 COL9A2 INTS6L RAB17 FBXL12 PHF13 ZNF91 ABHD16A LOC729603 RPPH1 DCAF16 RN7SL1 MIR2277 CPT2 EDC3 GCAT WHR1 FBXW4P1 AASS C1orf50 TCAF2 TJP2
N4BP2L1 DNAJC28 RAP1A SYCE2 TBX10 ZNF322 ZNF292 PFKL SOCS1 HLA-G ABCA17P UROD MMP11 PAG1 CITED2 TMEM38A MED26 SYNJ1 RBM26-AS1 PPARD CHRM4 VPS26C GUK1 ZNF44 ACAD8
RAB43 CDCP2 PPM1L IKZF2 TMEM59 PIK3R2 GJA9 C6orf47 RSBN1 STX12 RBAKDN ZKSCAN4 ATP1A1-AS1 EGR1 FOXO4 PEX19 C21orf91 TMEM217 BMF SLC35E1 RNU2-1 ADAMTS6 STX18-AS1 SMAP2 LNX1
IFITM1 RBPJ MEI1 TIFA RPLP0P2 COPB2 CHPF PPP6R2 CREBRF NAGA FBXO42 CDK14 LOC645405 ZNF732 ZNF701 SKOR1 DEF6 ABCD1 TBX6 MECOM GPSM3 VAMP5 ACSBG1 CCNI PRKACA
UPB1 PDIA3P1 UBXN7 CSNK2B STAR PGCKA1 GPBP1L1 USP38 TMEM198 GNAS TCFL5 LDLRAD1 BBLN MCTS2 GID8 XRN1 RNU2-2 LNX2 STK40 RBMXL1 ZNF821 SMDT1 ATP5PO TRIM27 PELI1
MIR4657 PARP10 MAN1A1 CDKAL1 ATAD3C LINC00526 ZNF391 FLACC1 KYAT3 KLHL26 ACOT8 TLE3 CPED1 DNAJC4 ZHX3 ETV3L NAPG MBD5 CASS4 DGCR2 UAP1 ZNF76 SEC61A1 MIR186 SH3BGR
SLC44A2 SNHG32 LRRCC1 C1orf162 STX17-AS1 FAM87B ZNF669 NDUFA11 NEU1 GNAI2 MAP1LC3B2 GTF2H4 ACTL10 LOC100129484 RGMB-AS1 ATP6V0B SLC30A7 FAM117A PIWIL4 TSGA10 ARL9 GMPR FAR2 C2CD2L OXCT1
PSTPIP2 UBXN6 SLC30A9 HMGN2 SNRK CNIH3 LINC00957 BABAM1 ERV3-1 NHLRC3 TMEM128 INAFM2 NIPAL3 WFDC3 AP1B1 SUGP1 ZNF136 FAM8A1 ZNF252P-AS1 PDP1 DVL3 MST1 HDAC9 DR1 NR3C2
ISG15 WIPI2 H2AC7 CBFA2T2 SNORD95 PLA2G12A ISY1-RAB43 APOBR ZNF571-AS1 ACYP2 SPCS2P4 HLA-C DOP1A ZNF106 TP53TG5 EPCIP-AS1 COG6 STYK1 ZNF148 C1orf52 RLF ZXDC HIVEP2 TBC1D22B KCNE2
ANKRD13A ALX3 MCCD1 SRPRA CDKN2D FOXN3 CDK18 BCKDHB PPM1J NOTCH4 M1AP C1QTNF3 ATF7IP WDR53 C19orf38 TNRC6B BSDC1 TOP1P1 SLC50A1 COPA C2 LRRC34 ATP6AP1L ATP13A3 PLAG1
C6orf89 SIK2 ZCWPW2 LOC256880 DHCR24 MARCHF9 XAB2 DBP PRDM10-DT EYS SLC37A2 ATP6V1A MTO1 STKLD1 TIMM29 NFATC4 MAPK14 MTURN IQCC AMZ1 RUBCN FEM1A FYTTD1 TNFSF4 ABCF3
GMIP RTKN2 AKR7A3 BRAF ZMYM6 ANKRD19P RAB3A DNAL4 DKFZP586I1420 RMRP TRIM39 ISY1 NDUFA6-DT GPR146 GSDMA ZNF649 SLC10A7 ARRDC4 ATG4D MIR4658 ANKS1A MIR4315-1 GUSB LINC01003 GAB1
GPR62 GAD1 BIVM-ERCC5 HMGN1 MEX3D ING1 GUSBP15 EIF3IP1 ESPN LSM14B RAD23A ZRANB2-AS1 STAT2 SPON2 DNM2 SC5D AMOT PAK2 CCZ1 TMEM192 DPH3P1 ANKRD13C MSH4 IVD LOC100507373
PDIK1L APOM NUP50-DT EPM2A PRRC2A GTPBP2 RPN1 ZMYND8 PDE5A GRAMD2B
